Organism: Gallus gallus
Source: Gene Ontology annotations
Aspect: biological process
Evidence codes: IEA electronic annotation

Genes annotated directly (1):
- STC1 (stanniocalcin 1): involved in, IEA

GO term: growth plate cartilage axis specification
The establishment, maintenance and elaboration of the columnar cartilage along the axis of a long bone that contributes to bone growth.
Identifier: GO:0003421
Parent terms: is a axis specification; part of growth plate cartilage morphogenesis
